Organism: Escherichia coli K-12
Source: Gene Ontology annotations
Aspect: biological process
Evidence codes: IDA direct assay

Genes annotated directly (1):
- glrK (histidine kinase GlrK): acts upstream of or within, IDA PMID:32065419

Further genes annotated to more specific terms (88):
fecE, yrbG, kefB, bfr, gadA, fiu, yjcE, cusB, cvrA, ibaG, rutA, kefG, aspA, fepC, mntP, mntS, kefC, fecC, fhuD, mscK, cusF, zupT, fhuB, nfuA, gadB,
rcnA, pqqU, rpoB, fhuF, gadC, nfeF, fecD, fetA, adiA, ccmC, gltD, rpoC, nhaA, grxD, zntA, bolA, efeB, rutE, fes, ccmE, kefF, exbB, rutB, cirA, mscS,
aqpZ, rutC, ccmD, ybiX, cusA, iscU, phoU, fhuE, ftnA, fepB, mntH, feoB, rutD, exbD, ccmB, feoC, mscL, fecA, rpoA, ccmA, fecB, fhuA, fetB, tonB, zinT,
fhuC, cusC, fepD, gltB, fieF, fecI, fepG, rutF, fepE, rpoZ, fepA, glnA, fecR

GO term: intracellular chemical homeostasis
A homeostatic process involved in the maintenance of a steady state level of a chemical within a cell.
Identifier: GO:0055082
Synonyms: cellular chemical homeostasis
Parent terms: is a cellular homeostasis; is a chemical homeostasis
Child terms with annotated genes: intracellular monoatomic ion homeostasis (73); intracellular water homeostasis (4); intracellular phosphate ion homeostasis (1); intracellular nitrogen homeostasis (10)
